hsa-miR-362-3p
Homo sapiens, ENCORI (starBase), predicted sites supported by Argonaute CLIP-seq

Targets (2334):
AACS, AAK1, AAMP, ABCC5, ABCD3, ABCG1, ABHD13, ABHD2, ABI2, ABL1, ABL2, ABLIM1, AC009133.6, AC009879.3, AC020915.4, AC026954.2, AC068547.1, AC068831.6, AC068946.2, AC073508.2, AC091167.2, AC093512.2, AC104452.1, AC118553.2, AC132217.2,
ACER2, ACER3, ACOX1, ACP1, ACSL3, ACSL4, ACSL6, ACTN1, ACTR1A, ACTR3, ACVR1B, ACVR2B, ADAM17, ADAMTS1, ADAMTS4, ADAMTS9, ADAR, ADCY2, ADCY6, ADCY9, ADCYAP1, ADCYAP1R1, ADD1, ADGRF5, ADGRG6,
ADIPOR1, ADIPOR2, ADK, ADO, ADPGK, ADPRH, ADRB1, AFDN, AFF1, AFF3, AFF4, AGAP3, AGFG1, AGL, AGO1, AGO2, AGPAT3, AGPAT5, AGPS, AGRN, AHCTF1, AHCYL2, AHNAK, AHRR, AIF1L,
AJUBA, AK3, AK4, AK5, AKAP11, AKAP13, AKAP5, AKAP8, AKIRIN1, AKT2, AL049844.1, AL096711.2, AL121594.1, AL135905.2, AL157392.5, AL391628.1, ALCAM, ALDH1A2, ALDH1A3, ALDH1L2, ALDH5A1, ALDOA, ALG11, ALYREF, AMER2,
AMIGO2, AMMECR1, AMMECR1L, AMOT, AMOTL1, AMOTL2, AMPD3, AMT, ANGPTL2, ANKFY1, ANKIB1, ANKLE1, ANKLE2, ANKRD17, ANKRD40, ANKRD49, ANKRD50, ANKRD52, ANKS6, ANO6, ANP32E, ANTXR1, AP1G1, AP2B1, AP2S1,
AP3D1, AP3M2, AP5M1, API5, APLP2, APMAP, APPL2, AQP3, AQP4, AQR, ARF1, ARF3, ARFGAP1, ARFGAP2, ARFGEF1, ARFGEF2, ARHGAP12, ARHGAP19, ARHGAP21, ARHGAP35, ARHGEF10, ARHGEF6, ARID1A, ARID3A, ARID3B,
ARID4B, ARID5B, ARIH1, ARL2BP, ARL4C, ARL5A, ARL5B, ARL8A, ARL8B, ARMC1, ARMC8, ARMC9, ARMCX5-GPRASP2, ARMCX6, ARNT, ARNT2, ARPP19, ARVCF, ASAH2, ASAH2B, ASAP1, ASB1, ASB13, ASCC3, ASH1L,
ASH2L, ASPH, ASPNAT, ASXL1, ATAD1, ATF2, ATF6, ATG10, ATG9A, ATM, ATMIN, ATOSB, ATP11A, ATP13A3, ATP1B3, ATP2A2, ATP2B4, ATP5MC1, ATP5MC2, ATP5MC3, ATP5MJ, ATP6AP2, ATP6V0B, ATP6V0D1, ATP6V1A,
ATP6V1C1, ATP8B1, ATP8B2, ATP9A, ATPAF1, ATXN1, ATXN1L, ATXN7, ATXN7L3, ATXN7L3B, AURKA, AURKB, AVL9, AXIN2, AZI2, B3GNT9, B4GALT1, B4GALT5, B4GALT6, BAALC, BACH1, BACH2, BAHCC1, BAHD1, BAZ2A,
BCAP29, BCAR1, BCL2L13, BCL2L2-PABPN1, BCL6, BCL7A, BCL9L, BCLAF1, BCOR, BEX4, BGN, BHLHE40, BICD1, BICRA, BICRAL, BIRC5, BLCAP, BLOC1S2, BLOC1S5-TXNDC5, BMERB1, BMF, BMI1, BMP2, BMPR1A, BMPR2,
BNIP3, BPNT2, BRD1, BRD10, BRD3, BRD4, BRD9, BRI3BP, BRMS1L, BRWD1, BRWD3, BSDC1, BTBD3, BTBD7, BTBD9, BTG2, BTLA, BTRC, C12orf76, C19orf25, C1GALT1, C1GALT1C1, C1orf216, C21orf91, C2CD2,
C4orf46, C5orf24, C6orf120, C8orf33, CAB39, CABLES1, CABLES2, CACNA2D1, CACNB2, CACNG8, CACYBP, CADM2, CADM3, CADPS2, CALM1, CALU, CAMK2D, CAMSAP2, CANX, CAPRIN1, CAPZA1, CAPZB, CARD10, CARD11, CARD8,
CARF, CASK, CASP2, CASP3, CAV2, CBFB, CBL, CBX1, CBX2, CBX3, CBX5, CBX8, CCDC124, CCDC137, CCDC174, CCDC186, CCDC28A, CCDC6, CCDC85A, CCDC88C, CCDC90B, CCN2, CCND1, CCND2, CCNF,
CCNT1, CCNT2, CCNY, CCP110, CCSAP, CD164, CD2AP, CD47, CD59, CDC14A, CDC14B, CDC25B, CDC42, CDC42EP1, CDC50A, CDC50B, CDC6, CDC73, CDCA3, CDCA4, CDCA5, CDH1, CDH13, CDIN1, CDK12,
CDK19, CDK2AP2, CDK5R1, CDK6, CDKL2, CDKN1A, CDR2L, CDS2, CDV3, CEBPB, CELF1, CELF2, CEMIP2, CENPI, CENPX, CEP164, CEP170, CEP170B, CEP350, CEP43, CEP85L, CERK, CERS5, CFAP97, CGGBP1,
CHAC1, CHAMP1, CHD2, CHD7, CHIC1, CHKA, CHML, CHMP1B, CHMP7, CHRDL1, CHRM3, CHST15, CHST3, CHTOP, CHUK, CHURC1, CIAO2A, CIAPIN1, CISD2, CLASP1, CLASP2, CLCC1, CLCN5, CLDND1, CLEC16A,
CLIC4, CLIP1, CLN6, CLN8, CLSTN1, CLSTN3, CLTC, CMTM4, CMTM6, CMTM7, CMTR2, CNKSR3, CNNM1, CNOT2, CNOT6, CNOT6L, CNOT9, CNR1, CNST, COG3, COIL, COL11A1, COL12A1, COL2A1, COL4A1,
COL8A1, COL9A3, COPRS, COPS7A, COPS7B, COQ8A, CORO1C, CPA4, CPEB4, CPLX2, CPNE8, CPSF6, CREB1, CREB5, CREBRF, CREBZF, CREM, CRIM1, CRIP2, CRISPLD2, CRKL, CRLF3, CRNKL1, CRTAP, CRY2,
CSNK1D, CSNK1E, CSNK1G1, CSNK1G3, CSNK2A1, CSRNP3, CTBP1, CTC1, CTDSP2, CTDSPL, CTNND1, CTR9, CTTN, CUL2, CUX1, CXADR, CXCL12, CXCL2, CXCL6, CYB561, CYB5D1, CYCS, CYFIP1, CYLD, CYP1B1,
CYP26B1, CYP51A1, CYRIB, DAAM1, DAB2IP, DAD1, DAG1, DAPK1, DAZAP2, DBNL, DCAF12, DCAF16, DCAF5, DCAF7, DCBLD1, DCBLD2, DCLK1, DCP2, DCTN4, DDB1, DDHD1, DDI2, DDIT4, DDX3X, DDX5,
DDX51, DDX6, DEK, DENND1A, DENND4C, DENR, DERL1, DESI2, DFFA, DGCR2, DHCR24, DHX33, DICER1, DIDO1, DIRAS1, DIRAS2, DKK3, DLAT, DLC1, DLG1, DLG2, DLST, DLX1, DMTN, DMXL1,
DNAJB1, DNAJB11, DNAJB9, DNAJC21, DNAJC24, DNAJC5, DNAJC6, DNM3, DNMT3B, DOC2A, DOCK1, DOCK9, DOHH, DOK6, DPH1, DPM2, DPY19L3, DPYSL2, DPYSL3, DROSHA, DSC2, DSEL, DSG2, DSTN, DSTYK,
DTD2, DTNA, DTX3L, DTX4, DUS4L-BCAP29, DUSP11, DUSP2, DUSP22, DUSP3, DUSP6, DVL2, DYM, DYNLL2, DYRK1A, DYRK2, DZIP3, E2F1, E2F3, E2F7, EAF1, EBPL, ECT2, EDARADD, EDEM3, EDRF1,
EED, EEF1A1, EEF2K, EFCAB14, EFHD2, EFNA1, EFNB2, EGFL7, EGLN3, EGR3, EHD4, EID1, EIF2AK3, EIF2S2, EIF3B, EIF3F, EIF4E2, EIF4G1, EIF4H, ELAVL1, ELAVL4, ELF4, ELK4, ELL, ELL2,
ELOF1, ELOVL4, ELOVL5, ELOVL6, EMC1, EMC4, EML4, ENAH, ENC1, ENDOG, ENOX2, ENPP4, ENSA, ENTPD7, EP300, EP400, EPAS1, EPB41, EPB41L2, EPB41L3, EPG5, EPHA2, EPHA3, EPHA4, ERBB4,
ERBIN, ERC1, ERCC6, ERG28, ERGIC1, ERH, ERI3, ERO1A, ERVK3-1, ESM1, ESR1, ESRRA, ESYT2, ETF1, ETFDH, ETS1, EVI2A, EXOC3, EXOSC3, EXOSC6, EXTL3, EYA4, F11R, FABP1, FABP3,
FABP5, FADS1, FAF2, FAM107A, FAM13B, FAM168B, FAM219A, FAM220A, FAM222B, FAM234B, FAM32A, FAM3C, FAM53C, FAM8A1, FANCL, FAR1, FASTKD1, FAT3, FAXC, FBL, FBN1, FBXL17, FBXL18, FBXL20, FBXO21,
FBXO30, FBXO41, FBXO45, FBXO9, FBXW11, FBXW8, FDX1, FEM1B, FEZ2, FGF5, FGF9, FGFR3, FHDC1, FHIP1A, FHIP2A, FHOD1, FILIP1, FKBP1A, FKBP5, FKTN, FLRT2, FLT1, FNBP1, FNDC3B, FNIP1,
FOS, FOSB, FOXJ2, FOXJ3, FOXK1, FOXK2, FOXN3, FOXO1, FOXO3, FOXP1, FRMD8, FRMPD4, FRS2, FRYL, FSTL1, FSTL3, FSTL5, FTO, FUBP1, FUBP3, FUT9, FXR2, FXYD6, FZD10, FZD5,
G3BP1, G3BP2, GABARAPL1, GABPB2, GABRA4, GABRB2, GABRB3, GALNT11, GALNT17, GALNT3, GAN, GAP43, GATAD2A, GCLC, GCN1, GDA, GDAP1, GDAP2, GDI1, GEMIN6, GFOD1, GGA1, GGA2, GHITM, GID4,
GID8, GIGYF1, GIGYF2, GINS1, GIT1, GJA1, GK5, GLCCI1, GLE1, GLOD4, GLUL, GLYCTK, GLYR1, GM2A, GMFB, GNA11, GNA12, GNAI1, GNAI2, GNAS, GNB4, GOLGA3, GOLGA7B, GOSR2, GOT1,
GPAT3, GPATCH2L, GPCPD1, GPM6B, GPR107, GPR180, GPR63, GPRASP3, GPRC5A, GPRIN1, GPS2, GPT2, GRB2, GRIA2, GRIK3, GRIN3A, GRIPAP1, GRK3, GRPEL2, GSE1, GSK3B, GSKIP, GSN, GSPT1, GTF2A1,
GTF3C4, GTPBP1, GTPBP2, GTPBP4, GXYLT1, GYG2, GYS1, H1-0, H2AZ2, H3-3B, HABP4, HACD2, HACE1, HAUS2, HDAC7, HDLBP, HEBP1, HECA, HECW2, HELZ, HERC2, HERC3, HERPUD1, HHIP, HIC2,
HIF1AN, HIGD1A, HILPDA, HIP1, HIPK1, HIPK2, HIPK3, HK1, HK2, HLF, HMGA2, HMGB2, HMGB3, HMGN3, HNRNPA2B1, HNRNPA3, HNRNPC, HNRNPD, HNRNPH2, HNRNPUL2, HOMER2, HOOK1, HOXA3, HOXA5, HOXB3,
HOXB7, HOXB8, HOXC11, HPRT1, HPS4, HS6ST2, HSBP1, HSDL1, HSPA13, HSPA4, HSPA5, HSPB1, HSPB8, HSPH1, HUWE1, HYCC1, HYCC2, IARS1, IARS2, ID1, ID2, IDH2, IER2, IFIT1, IFNAR2,
IFRD1, IGF1R, IGF2, IGF2BP1, IGF2BP2, IGF2R, IGFBP2, IGFBP4, IGSF3, IGSF9B, IKBKB, IKZF2, IL21R, IL2RB, IL6ST, ILKAP, ILRUN, IMPACT, ING5, INHBB, INPP5A, INPP5D, INSIG1, INSIG2, INSR,
INTS3, IPMK, IPO5, IPO9, IQGAP1, IQSEC1, IREB2, IRF1, IRF2BP2, IRF2BPL, IRF4, IRF8, IRX3, ISCA1, ISCU, ITGB1BP1, ITGB3, ITGB8, ITPR1, ITPRID2, ITPRIP, ITSN1, ITSN2, JAG1, JAK2,
JARID2, JCAD, JDP2, JPH2, JPH3, JRK, JUNB, JUND, JUP, KALRN, KANSL3, KAT2A, KAT6A, KATNAL1, KAZN, KBTBD11, KBTBD11-OT1, KBTBD2, KCNA2, KCNA4, KCNB1, KCNC4, KCNJ10, KCNS1, KCTD10,
KCTD12, KCTD16, KDELR2, KDM2A, KDM4A, KDM5A, KDM5B, KDM5C, KDM6B, KDM7A, KHDRBS1, KHNYN, KHSRP, KIAA0232, KIAA0408, KIAA1143, KIAA1549L, KIF13A, KIF1B, KIF1C, KIF2A, KIF3B, KIF3C, KIF5C, KIFC2,
KLC1, KLF11, KLF13, KLF6, KLF7, KLHDC10, KLHL2, KLHL28, KLHL3, KLHL42, KLHL5, KLHL9, KMT2D, KMT5B, KPNA4, KPNA5, KPNB1, KRAS, KRIT1, KSR2, L1CAM, L3MBTL1, LAMP2, LAMTOR3, LAMTOR4,
LANCL1, LANCL3, LARP4, LARP4B, LASP1, LATS2, LBH, LBR, LCLAT1, LCOR, LCORL, LDB2, LDB3, LDLR, LDLRAP1, LEMD3, LETMD1, LFNG, LGALS8, LGI3, LHFPL2, LIFR, LIMD1, LIN52, LIN54,
LIPG, LIX1L, LMBR1, LMNB1, LMO2, LMO7, LNPEP, LONRF1, LONRF2, LPAR3, LPCAT1, LPGAT1, LPIN2, LPP, LRFN1, LRP12, LRP8, LRPAP1, LRRC47, LRRC8A, LSM14A, LSM14B, LTO1, LUC7L2, LUM,
LYPD3, LYRM7, LYSMD3, LZTS3, MACC1, MACROH2A1, MAD2L1, MADD, MAGT1, MAML1, MAN2A1, MAP1LC3B, MAP2, MAP2K2, MAP2K6, MAP3K1, MAP3K13, MAP3K2, MAP3K21, MAP3K3, MAP3K7, MAP3K8, MAP4, MAP4K5, MAPK1,
MAPK14, MAPK8, MAPK9, MAPKAPK2, MAPRE1, MAPRE2, MARCHF1, MARCHF5, MARF1, MARK3, MAT2A, MAT2B, MATR3, MAX, MB, MBNL1, MBOAT2, MCAM, MCFD2, MCL1, MCU, MDN1, ME2, MECOM, MECP2,
MED13, MED13L, MED15, MED24, MED28, MEF2A, MEF2C, MEF2D, MEGF10, MEGF9, MEIS1, MEIS2, MESD, MET, METAP1, METTL16, METTL21A, METTL2B, METTL9, MEX3A, MEX3B, MFAP3, MFGE8, MFHAS1, MFSD1,
MGAT4A, MGAT4C, MGAT5, MGRN1, MID1IP1, MIDN, MIMS1, MINDY2, MKRN1, MLEC, MLLT1, MLLT10, MLLT6, MLXIP, MMGT1, MMS19, MMS22L, MN1, MOB3B, MOBP, MON1B, MON2, MOSMO, MOSPD1, MPC2,
MPHOSPH9, MPP2, MPPED2, MPRIP, MRFAP1, MRPL19, MRPS10, MRPS25, MRS2, MSANTD4, MSL1, MTA2, MTAP, MTF1, MTF2, MTHFD1L, MTHFD2, MTMR2, MTMR6, MTMR9, MTPN, MTSS2, MTURN, MTUS2, MTX3,
MUC15, MVB12B, MX1, MXD1, MXD4, MYADM, MYCBP, MYLK, MYO10, MYO5A, MYO6, MYSM1, MYT1L, N4BP3, NAA15, NAA25, NAA50, NAAA, NAB1, NACC1, NACC2, NADK, NAE1, NAMPT, NAP1L3,
NAPB, NAPEPLD, NAT16, NAV1, NAV2, NAV3, NBR1, NCAM1, NCAPD3, NCAPH2, NCEH1, NCKAP1, NCLN, NCOA3, NCOA6, NCOA7, NCS1, NDC1, NDFIP2, NDNF, NDRG2, NDRG3, NDRG4, NDUFA5, NDUFS1,
NDUFS2, NDUFS5, NEBL, NECAB1, NECAP1, NECTIN4, NEDD4, NEDD9, NEFL, NEK7, NEMP1, NEO1, NET1, NETO2, NEURL4, NEXMIF, NF1, NF2, NFAT5, NFATC2IP, NFIA, NFIB, NFIL3, NFYC, NGRN,
NHSL1, NIBAN1, NIPSNAP1, NKAPD1, NKTR, NLGN2, NLGN4Y, NLK, NME1-NME2, NME2, NNT, NOAZFP, NOG, NOL4L, NOL9, NOP16, NOS1AP, NOVA2, NPNT, NPTN, NPTX1, NPTXR, NR1D2, NR2C2, NR2F2,
NR3C1, NR6A1, NRF1, NRGN, NRP1, NRP2, NRXN3, NSD1, NSD2, NSD3, NSMAF, NSUN2, NT5DC3, NT5E, NTRK3, NUB1, NUCB1, NUCKS1, NUDT11, NUDT16, NUDT3, NUFIP2, NUP210, NUP50, NUP58,
NUP62, NUS1, OAS3, OAZ2, OBI1, OBSCN, OGT, OLFM1, ONECUT2, OPTN, ORC2, ORMDL3, OSBPL10, OSBPL5, OSBPL8, OSTC, OSTM1, OTUB1, OTUD6B, OTUD7B, OTULIN, OTULINL, OVCA2, P2RX5-TAX1BP3, PABIR1,
PABIR2, PABPC1L2A, PABPC1L2B, PABPN1, PACS1, PADI2, PAFAH1B1, PAGR1, PAK1, PAK4, PAK6, PALLD, PALM2AKAP2, PAPOLA, PARG, PARP14, PASK, PAWR, PBRM1, PCDH1, PCDH10, PCDH17, PCDH9, PCDHA1, PCDHA10,
PCDHA11, PCDHA12, PCDHA13, PCDHA2, PCDHA3, PCDHA4, PCDHA5, PCDHA6, PCDHA7, PCDHA8, PCDHA9, PCDHAC1, PCDHAC2, PCDHB10, PCDHGA1, PCDHGA10, PCDHGA11, PCDHGA12, PCDHGA2, PCDHGA3, PCDHGA4, PCDHGA5, PCDHGA6, PCDHGA7, PCDHGA8,
PCDHGA9, PCDHGB1, PCDHGB2, PCDHGB3, PCDHGB4, PCDHGB5, PCDHGB6, PCDHGB7, PCDHGC3, PCDHGC4, PCDHGC5, PCGF2, PCGF3, PCGF5, PCK1, PCMTD1, PCMTD2, PCNX1, PDCD6-AHRR, PDCD7, PDE10A, PDE12, PDE1A, PDE3A, PDE4D,
PDE4DIP, PDE5A, PDGFB, PDHA1, PDK4, PDLIM1, PDLIM4, PDP1, PDPK1, PDPN, PDPR, PDS5A, PDS5B, PDXK, PEA15, PEAK1, PEAR1, PEDS1-UBE2V1, PEG10, PEG3, PEX14, PFKP, PFN1, PFN2, PGAP1,
PGAP3, PGK1, PGM2L1, PHACTR2, PHC2, PHC3, PHF13, PHF2, PHF21A, PHF3, PHF6, PHLDB2, PHLPP2, PHTF2, PI15, PIGS, PIK3C2A, PIK3R1, PIM1, PIM3, PIP4K2A, PIP4K2B, PIP5K1C, PITPNA, PITPNB,
PITPNM1, PKD1, PKD2, PKIA, PKN3, PKNOX1, PLAG1, PLAGL2, PLAT, PLCG2, PLCL1, PLCXD1, PLEKHA1, PLEKHA2, PLEKHB2, PLP1, PLPP1, PLPPR2, PLXNA2, PLXNC1, PMEPA1, PNMA2, PNMA8A, PNPO, PNRC1,
POC1B, POFUT3, POGLUT3, POLQ, POLR1F, POLR1G, POLR2L, POLR3G, POLR3H, POLR3K, POMT2, POP7, POU2F1, PPARGC1B, PPCS, PPFIA1, PPFIBP1, PPIC, PPID, PPIF, PPIG, PPIP5K2, PPM1A, PPM1F, PPM1H,
PPP1R3E, PPP1R9A, PPP2R1A, PPP2R2D, PPP4R1, PPP6R3, PPTC7, PRC1, PRDM1, PRKAA1, PRKAA2, PRKAB2, PRKACB, PRKAR1B, PRKCA, PRKCD, PRKCE, PRKD3, PRKX, PRMT2, PRMT2IP, PRNP, PROCR, PROS1, PROX1,
PRP4K, PRPF18, PRPSAP2, PRR14L, PRR7, PRRG1, PRSS23, PRTG, PRUNE2, PRXL2A, PSAP, PSD3, PSIP1, PSMA6, PSMD11, PSME3, PSMG4, PTAR1, PTBP3, PTCD1, PTCH1, PTDSS1, PTEN, PTGES, PTGFRN,
PTP4A1, PTP4A2, PTPN1, PTPN11, PTPN2, PTPN3, PTPN4, PTPN5, PTPN9, PTPRC, PTPRE, PTPRF, PTPRG, PTPRJ, PTTG1, PTTG1IP, PUM2, PURA, PURB, PUS1, PUS7L, PWWP2A, PXDN, PYGO2, QNG1,
QSOX2, RAB11FIP1, RAB11FIP2, RAB11FIP5, RAB12, RAB14, RAB18, RAB1A, RAB22A, RAB31, RAB3C, RAB3GAP1, RAB3IP, RAB4A, RAB5IF, RAB6B, RAB8A, RABGAP1, RAC1, RAD18, RAD23B, RAD51C, RAD54L2, RADX, RAF1,
RAI1, RAI14, RALA, RALGPS2, RAN, RANBP10, RANBP2, RANGAP1, RAP1A, RAP1B, RAP1GAP2, RAP2A, RAP2B, RAP2C, RAPGEF1, RAPGEFL1, RAPH1, RASAL2, RASD1, RASGEF1A, RASSF2, RASSF8, RBAK, RBM15B, RBM22,
RBM33, RBM39, RBMS2, RBMX, RBPJ, RCAN2, RCC2, RCCD1, RCOR1, RDH10, RDH14, RDX, RECK, REEP3, REEP4, RELL1, RER1, REST, RETREG2, RETREG3, REV3L, REXO4, RFC1, RFK, RFTN1,
RFWD3, RFXAP, RGMB, RGPD5, RGPD6, RGS16, RGS4, RHBDD2, RHBDL3, RHOB, RHOU, RIC1, RIC8A, RIMS3, RLIG1, RLIM, RMI2, RMND5A, RNF103, RNF11, RNF121, RNF125, RNF138, RNF139, RNF146,
RNF149, RNF152, RNF166, RNF182, RNF19A, RNF2, RNF214, RNF216, RNF217, RNF24, RNF38, RNF43, RNF44, RNF7, RNGTT, RNMT, RO60, ROBO4, RORA, RPA1, RPA2, RPIA, RPL13, RPL15, RPL26L1,
RPN1, RPRD1A, RPRD1B, RPRD2, RPRML, RPS10-NUDT3, RPS3, RPS6KA3, RPS6KB2, RPS6KC1, RRAGA, RRBP1, RREB1, RRM2B, RSAD1, RSBN1, RSF1, RTF1, RTF2, RTL10, RTL6, RTN3, RUBCN, RUFY3, RUNX1,
RUNX1T1, RXRA, S1PR1, S1PR2, SACK1H, SACS, SAMD4A, SAP130, SAP18, SAPCD2, SAR1B, SARAF, SASH1, SATB1, SATB2, SAV1, SBK1, SBNO1, SC5D, SCAF11, SCAMP1, SCAMP2, SCD, SCD5, SCN3B,
SCRN1, SDC1, SDCBP, SEC22C, SEC24A, SEC31A, SEC62, SEC63, SECISBP2L, SEL1L3, SELENOI, SELENOT, SELENOW, SEMA3D, SEMA4C, SEMA6A, SEMA6B, SEMA6D, SENP1, SEPTIN11, SEPTIN2, SEPTIN3, SEPTIN8, SEPTIN9, SERBP1,
SERINC1, SERTAD2, SERTAD3, SESN2, SESN3, SETD1B, SETD5, SETD7, SF1, SF3A1, SF3B3, SFN, SFXN1, SGCA, SGK1, SGMS2, SGPL1, SGTA, SH3BGRL2, SH3BP2, SH3BP5L, SH3PXD2A, SH3PXD2B, SH3RF1, SHANK3,
SHISA5, SHISAL1, SHOC2, SIAH2, SIK1, SIK2, SIN3A, SKA2, SKIC3, SLAIN2, SLC11A2, SLC16A1, SLC16A9, SLC19A2, SLC1A2, SLC1A5, SLC20A2, SLC22A23, SLC25A1, SLC25A13, SLC25A22, SLC25A24, SLC25A37, SLC25A44, SLC26A11,
SLC26A2, SLC29A1, SLC29A2, SLC30A1, SLC30A3, SLC31A1, SLC35A1, SLC35A2, SLC35A3, SLC35B4, SLC35E3, SLC36A1, SLC37A3, SLC39A10, SLC39A13, SLC39A14, SLC41A2, SLC41A3, SLC43A3, SLC44A1, SLC45A4, SLC4A4, SLC4A7, SLC4A8, SLC5A3,
SLC6A17, SLC6A6, SLC6A8, SLC71A1, SLC7A1, SLC7A11, SLC7A2, SLC7A5, SLF2, SLFN5, SLITRK4, SLITRK6, SLK, SMAD2, SMAD3, SMAD4, SMAD6, SMAD7, SMAP2, SMARCAD1, SMARCE1, SMC1A, SMC5, SMCHD1, SMCO4,
SMCR8, SMG6, SMG7, SMIM13, SMIM3, SMNDC1, SMYD1, SNAP23, SNAP91, SNCB, SND1, SNIP1, SNPH, SNRK, SNRNP48, SNRPA, SNTB2, SNX11, SNX16, SNX27, SNX30, SNX4, SNX5, SOAT1, SOCS6,
SOD2, SORBS2, SORL1, SORT1, SOX11, SOX12, SOX13, SOX4, SOX5, SOX9, SP1, SPAG7, SPART, SPATA2, SPCS3, SPECC1, SPEN, SPI1, SPIN1, SPIRE1, SPOCK2, SPOPL, SPRED1, SPRING1, SPRYD3,
SPTBN1, SPTBN2, SPTLC2, SPTY2D1, SQSTM1, SRD5A1, SREK1, SREK1IP1, SRF, SRGAP2, SRGAP3, SRM, SRP9, SRPRB, SRRM4, SRSF1, SRSF2, SRSF3, SRSF4, SS18, SS18L1, SSBP2, SSH1, SSH2, SSNA1,
SSR1, ST13, ST3GAL1, ST6GALNAC3, ST8SIA4, STARD13, STARD7, STAT5B, STAU1, STAU2, STC1, STC2, STEAP2, STING1, STK38, STK4, STMN3, STMN4, STOX2, STRBP, STRN, STX16, STX1B, STX3, STX7,
STXBP1, STXBP5, STXBP6, STYX, SUCLA2, SUCLG2, SUCO, SUDS3, SUGP2, SUN1, SUN2, SV2A, SYDE1, SYN2, SYNCRIP, SYNGAP1, SYNJ1, SYNJ2, SYNJ2BP, SYNPO, SYNPO2, SYNPO2L, SYP, SYT1, SYT17,
SYT2, SYT4, SYT5, TAB3, TACC1, TAF1, TAF15, TAFA2, TANC1, TANK, TAOK1, TAOK2, TARDBP, TASP1, TATDN2, TAX1BP3, TBC1D13, TBC1D14, TBC1D20, TBC1D2B, TBC1D4, TBC1D9, TBP, TBX5, TCAIM,
TCEAL8, TCERG1, TCF12, TCF4, TEAD1, TEAD2, TEAD4, TEF, TENM1, TENT4A, TENT4B, TENT5A, TENT5C, TERF2, TET3, TFAM, TFAP2C, TFCP2, TFDP1, TFRC, TGFB2, TGIF2-RAB5IF, TGOLN2, THBD, THRB,
THUMPD1, TIA1, TIAM1, TIE1, TIGAR, TIMCC, TIMM10B, TIMM17A, TIMM23B, TIMM23B-AGAP6, TIPRL, TLCD3A, TLCD4, TLE3, TLNRD1, TM9SF2, TM9SF3, TMBIM6, TMC7, TMCC3, TMED5, TMED9, TMEM126B, TMEM132B, TMEM178B,
TMEM237, TMEM245, TMEM33, TMEM35A, TMEM41A, TMEM43, TMEM64, TMEM68, TMEM9, TMEM97, TMEM9B, TMOD2, TMPO, TMTC3, TMTC4, TMX3, TNFAIP3, TNFAIP8, TNFRSF10A, TNFRSF10B, TNFRSF10D, TNFRSF21, TNFSF9, TNKS, TNKS2,
TNPO1, TNPO2, TNRC6B, TNRC6C, TNS1, TNS3, TOB2, TOMM20, TOMM70, TOP2A, TOPBP1, TOR3A, TP53, TP53INP1, TP53INP2, TPBG, TPCN1, TPM1, TPPP, TRAF3, TRAFD1, TRAM2, TRAPPC6B, TRERF1, TRIB1,
TRIM11, TRIM33, TRIM36, TRIM41, TRIM56, TRIM65, TRIM71, TRMT112, TRMT9B, TRPC1, TRPS1, TRUB1, TSC1, TSC22D2, TSLIG3B, TSPAN3, TSPAN5, TTBK2, TTC14, TTC3, TTC33, TUB, TUBB6, TUSC3, TWF1,
TWSG1, TXLNA, TXNDC5, TXNL1, UBA2, UBALD1, UBAP2L, UBE2D2, UBE2H, UBE2K, UBE2L3, UBE2L6, UBE2N, UBE2Q2, UBE2R2, UBE2V1, UBE2V2, UBE2Z, UBE3B, UBE4A, UBLCP1, UBN2, UBR1, UBR3, UBR4,
UBR5, UBXN7, UGGT1, UGT8, UHMK1, UHRF2, ULK1, UNC5A, UNC5B, UNC5C, UNC80, UNKL, UQCRB, USF1, USF2, USF3, USP11, USP22, USP24, USP31, USP37, USP40, USP42, USP7, UTP14C,
VAMP2, VANGL1, VAPA, VAPB, VAT1, VCF1, VCL, VCPIP1, VDAC1, VEGFA, VEZF1, VGLL4, VHL, VOPP1, VPS13D, VPS37B, VRK1, VTA1, VXN, WASF3, WDFY3, WDR1, WDR26, WDR3, WDR37,
WDR7, WDR76, WDR82, WEE1, WIPF2, WNK1, WNT5A, WWP2, XIAP, XKR8, XPNPEP3, XPO1, XPO7, XPOT, XRN1, YDJC, YEATS2, YIPF4, YLPM1, YOD1, YPEL5, YRDC, YTHDF1, YWHAG, YWHAH,
YWHAQ, YWHAZ, ZBTB18, ZBTB2, ZBTB24, ZBTB34, ZBTB35, ZBTB39, ZBTB4, ZBTB40, ZBTB41, ZBTB43, ZBTB46, ZBTB5, ZC2HC1A, ZC3H12C, ZC3H7B, ZCCHC2, ZCCHC24, ZDBF2, ZDHHC18, ZDHHC22, ZDHHC23, ZDHHC5, ZDHHC7,
ZFAND6, ZFHX4, ZFP91, ZFR, ZFX, ZHX2, ZHX3, ZKSCAN1, ZMAT2, ZMAT3, ZMIZ1, ZMYND11, ZNF106, ZNF12, ZNF207, ZNF211, ZNF217, ZNF226, ZNF248, ZNF264, ZNF275, ZNF280D, ZNF281, ZNF304, ZNF337,
ZNF33B, ZNF367, ZNF445, ZNF460, ZNF483, ZNF500, ZNF512B, ZNF526, ZNF557, ZNF562, ZNF571, ZNF584, ZNF589, ZNF618, ZNF621, ZNF624, ZNF664, ZNF678, ZNF711, ZNF740, ZNF746, ZNF770, ZNF783, ZNF789, ZNF805,
ZNF827, ZNF84, ZNRF2, ZNRF3, ZSCAN20, ZXDA, ZXDB, ZYG11B, ZZZ3
